Lethargy
Homo sapiens, Harmonizome dataset DisGeNET Gene-Phenotype Associations

A state of disinterestedness, listlessness, and indifference, resulting in difficulty performing simple tasks or concentrating. (Human Phenotype Ontology, HP_0001254)

Link: https://www.disgenet.org/browser/0/1/0/C0023380
Set type: phenotype
Association: gene-phenotype associations curated from genetic association studies
Measurement: genetic association by data aggregation from genome-wide association and other genetic association studies

Genes (159):
ABAT, ABCC8, ABCD4, ACADL, ACADM, ACADS, ACADSB, ACADVL, ALDOB, AMT, ASL, ASPA, ASS1, ATG5, ATG7, ATP13A2, ATP5F1D, AVP, BCKDHA, BCKDHB, BNC2, BOLA3, BTD, CA5A, CACNA1A,
CACNB4, CAMP, CDH23, CPS1, CPT1A, CPT2, CRP, CYP11B2, CYP24A1, DBT, DLD, DPYD, DPYS, EIF2B1, EIF2B2, EIF2B3, EIF2B4, EIF2B5, FBP1, FOXRED1, GABRB2, GALT, GCH1, GCSH, GK,
GLDC, GYS2, H3-3A, HADH, HADHA, HADHB, HAMP, HFE, HJV, HLCS, HMBS, HMGCL, HNF1A, HNF4A, IFNG, IL1A, IL1B, IVD, KCNJ11, KCNMA1, KRT18, KRT8, LEP, LMBRD1, LYRM7,
MCCC1, MCCC2, MEN1, MMAA, MMAB, MMACHC, MMADHC, MMUT, MRPS16, MT-ND1, MT-ND2, MT-ND3, MTRR, NAA10, NAGS, NAXD, NBAS, NDE1, NDUFA1, NDUFA11, NDUFA6, NDUFAF1, NDUFAF2, NDUFAF3, NDUFAF4,
NDUFAF5, NDUFB10, NDUFB11, NDUFB3, NDUFB9, NDUFS1, NDUFS2, NDUFS3, NDUFS4, NDUFS6, NDUFS7, NDUFS8, NDUFV1, NDUFV2, NFU1, NUBPL, OTC, PAX8, PCCA, PCCB, PDHA1, PHIP, POLG, POLG2, PRDX1,
PURA, RMND1, RRM2B, RYR1, S100B, SFRP2, SIK1, SLAMF1, SLC19A2, SLC1A2, SLC22A5, SLC25A13, SLC25A15, SLC25A19, SLC25A20, SLC25A22, SLC25A4, SLC2A1, SLC39A4, SLC4A1, SLC5A5, SLC7A7, TBK1, TCN2, TES,
TGFB1, TH, TIMMDC1, TLR3, TMEM126B, TWNK, UCP2, USP18, USP8
